Organism: Homo sapiens
Source: Human Phenotype Ontology gene annotations

Genes with this phenotype in their diseases (105):
- MOS (MOS proto-oncogene, serine/threonine kinase): Female infertility due to oocyte meiotic arrest (ORPHA:488191)
- INSR (insulin receptor): insulin-resistance syndrome type A (OMIM:610549, 1/1)
- LZTFL1 (leucine zipper transcription factor like 1): Bardet-Biedl syndrome (ORPHA:110, occasional)
- CEP19 (centrosomal protein 19): Bardet-Biedl syndrome (ORPHA:110, occasional)
- TMEM270 (transmembrane protein 270): Williams syndrome (ORPHA:904, occasional)
- BSCL2 (BSCL2 lipid droplet biogenesis associated, seipin): congenital generalized lipodystrophy type 2 (OMIM:269700)
- PADI6 (peptidyl arginine deiminase 6): Female infertility due to oocyte meiotic arrest (ORPHA:488191)
- PHKB (phosphorylase kinase regulatory subunit beta): Glycogen storage disease due to liver and muscle phosphorylase kinase deficiency (ORPHA:79240, occasional)
- TTC8 (tetratricopeptide repeat domain 8): Bardet-Biedl syndrome (ORPHA:110, occasional)
- ARL6 (ARF like GTPase 6): Bardet-Biedl syndrome (ORPHA:110, occasional)
- MKKS (MKKS centrosomal shuttling protein): Bardet-Biedl syndrome (ORPHA:110, occasional)
- POR (cytochrome p450 oxidoreductase): Antley-Bixler syndrome with genital anomalies and disordered steroidogenesis (OMIM:201750); Congenital adrenal hyperplasia due to cytochrome P450 oxidoreductase deficiency (ORPHA:95699, frequent)
- NLRP2 (NLR family pyrin domain containing 2): Female infertility due to oocyte meiotic arrest (ORPHA:488191)
- NR5A1 (nuclear receptor subfamily 5 group A member 1): 46,XX testicular difference of sex development (ORPHA:393, very frequent); 46,XX ovotesticular difference of sex development (ORPHA:2138, very frequent); 46,XY complete gonadal dysgenesis (ORPHA:242, very frequent)
- LIMK1 (LIM domain kinase 1): Williams syndrome (ORPHA:904, occasional)
- DMRT1 (doublesex and mab-3 related transcription factor 1): 46,XY complete gonadal dysgenesis (ORPHA:242, very frequent)
- TLE6 (TLE family member 6, subcortical maternal complex member): Female infertility due to oocyte meiotic arrest (ORPHA:488191)
- BBS1 (Bardet-Biedl syndrome 1): Bardet-Biedl syndrome (ORPHA:110, occasional)
- CORIN (corin, serine peptidase): Preeclampsia (ORPHA:275555, very rare)
- GTF2IRD1 (GTF2I repeat domain containing 1): Williams syndrome (ORPHA:904, occasional)
- CYP17A1 (cytochrome P450 family 17 subfamily A member 1): 46,XY difference of sex development due to isolated 17,20-lyase deficiency (ORPHA:90796, very frequent)
- SCLT1 (sodium channel and clathrin linker 1): Bardet-Biedl syndrome (ORPHA:110, occasional)
- EIF4H (eukaryotic translation initiation factor 4H): Williams syndrome (ORPHA:904, occasional)
- MT-CYB (mitochondrially encoded cytochrome b): Histiocytoid cardiomyopathy (ORPHA:137675, very rare)
- SOX3 (SRY-box transcription factor 3): 46,XX testicular difference of sex development (ORPHA:393, very frequent)
- TRIM32 (tripartite motif containing 32): Bardet-Biedl syndrome (ORPHA:110, occasional)
- IFT74 (intraflagellar transport 74): Bardet-Biedl syndrome (ORPHA:110, occasional)
- BBS7 (Bardet-Biedl syndrome 7): Bardet-Biedl syndrome (ORPHA:110, occasional)
- PHKA2 (phosphorylase kinase regulatory subunit alpha 2): Glycogen storage disease due to liver phosphorylase kinase deficiency (ORPHA:264580, occasional)
- RFC2 (replication factor C subunit 2): Williams syndrome (ORPHA:904, occasional)
- SOX9 (SRY-box transcription factor 9): 46,XX testicular difference of sex development (ORPHA:393, very frequent); 46,XX ovotesticular difference of sex development (ORPHA:2138, very frequent); 46,XY complete gonadal dysgenesis (ORPHA:242, very frequent)
- PPARG (peroxisome proliferator activated receptor gamma): PPARG-related familial partial lipodystrophy (OMIM:604367, occasional); PPARG-related familial partial lipodystrophy (ORPHA:79083, occasional)
- HNF1A (HNF1 homeobox A): familial hepatic adenoma (OMIM:142330)
- NLRP7 (NLR family pyrin domain containing 7): Female infertility due to oocyte meiotic arrest (ORPHA:488191)
- FLT1 (fms related receptor tyrosine kinase 1): Preeclampsia (ORPHA:275555, very rare)
- CLIP2 (CAP-Gly domain containing linker protein 2): Williams syndrome (ORPHA:904, occasional)
- BBS5 (Bardet-Biedl syndrome 5): Bardet-Biedl syndrome (ORPHA:110, occasional)
- CDC20 (cell division cycle 20): Female infertility due to oocyte meiotic arrest (ORPHA:488191)
- NR0B1 (nuclear receptor subfamily 0 group B member 1): 46,XX testicular difference of sex development (ORPHA:393, very frequent); 46,XY complete gonadal dysgenesis (ORPHA:242, very frequent)
- NPHP1 (nephrocystin 1): Bardet-Biedl syndrome (ORPHA:110, occasional)
- IFT172 (intraflagellar transport 172): Bardet-Biedl syndrome (ORPHA:110, occasional)
- SCAPER (S-phase cyclin A associated protein in the ER): Bardet-Biedl syndrome (ORPHA:110, occasional)
- TUBB8 (tubulin beta 8 class VIII): Female infertility due to oocyte meiotic arrest (ORPHA:488191)
- BAZ1B (bromodomain adjacent to zinc finger domain 1B): Williams syndrome (ORPHA:904, occasional)
- LIPE (lipase E, hormone sensitive type): LIPE-related familial partial lipodystrophy (ORPHA:435660, very frequent)
- PLIN1 (perilipin 1): PLIN1-related familial partial lipodystrophy (ORPHA:280356, frequent)
- CBX2 (chromobox 2): 46,XY complete gonadal dysgenesis (ORPHA:242, very frequent)
- PLAAT3 (phospholipase A and acyltransferase 3): lipodystrophy, familial partial, type 9 (OMIM:620683, 3/3)
- NCF1 (neutrophil cytosolic factor 1): Williams syndrome (ORPHA:904, occasional)
- BBS10 (Bardet-Biedl syndrome 10): Bardet-Biedl syndrome (ORPHA:110, occasional)
- BBS12 (Bardet-Biedl syndrome 12): Bardet-Biedl syndrome (ORPHA:110, occasional)
- CFAP418 (cilia and flagella associated protein 418): Bardet-Biedl syndrome (ORPHA:110, occasional)
- DNAJC30 (DnaJ heat shock protein family (Hsp40) member C30): Williams syndrome (ORPHA:904, occasional)
- PHKG2 (phosphorylase kinase catalytic subunit gamma 2): Glycogen storage disease due to liver phosphorylase kinase deficiency (ORPHA:264580, occasional)
- BBIP1 (BBSome interacting protein 1): Bardet-Biedl syndrome (ORPHA:110, occasional)
- LMNA (lamin A/C): Autosomal semi-dominant severe lipodystrophic laminopathy (ORPHA:280365, frequent); Familial partial lipodystrophy, Köbberling type (ORPHA:79084, frequent); familial partial lipodystrophy, Dunnigan type (OMIM:151660); 2 more
- DHX37 (DEAH-box helicase 37): 46,XY complete gonadal dysgenesis (ORPHA:242, very frequent)
- STOX1 (storkhead box 1): Preeclampsia (ORPHA:275555, very rare)
- CIDEC (cell death inducing DFFA like effector c): CIDEC-related familial partial lipodystrophy (ORPHA:435651, very frequent)
- METTL27 (methyltransferase like 27): Williams syndrome (ORPHA:904, occasional)
- MMP14 (matrix metallopeptidase 14): Multicentric osteolysis-nodulosis-arthropathy spectrum (ORPHA:371428, occasional)
- FBXO43 (F-box protein 43): Female infertility due to oocyte meiotic arrest (ORPHA:488191)
- BBS9 (Bardet-Biedl syndrome 9): Bardet-Biedl syndrome (ORPHA:110, occasional)
- AKT2 (AKT serine/threonine kinase 2): AKT2-related familial partial lipodystrophy (ORPHA:79085, frequent)
- WDPCP (WD repeat containing planar cell polarity effector): Bardet-Biedl syndrome (ORPHA:110, occasional)
- SETD2 (SET domain containing 2, histone lysine methyltransferase): Luscan-Lumish syndrome (OMIM:616831)
- BUD23 (BUD23 rRNA methyltransferase and ribosome maturation factor): Williams syndrome (ORPHA:904, occasional)
- WEE2 (WEE2 oocyte meiosis inhibiting kinase): Female infertility due to oocyte meiotic arrest (ORPHA:488191)
- CYB5A (cytochrome b5 type A): 46,XY difference of sex development due to isolated 17,20-lyase deficiency (ORPHA:90796, very frequent)
- MSX1 (msh homeobox 1): Hypodontia-dysplasia of nails syndrome (ORPHA:2228, occasional)
- GTF2I (general transcription factor IIi): Williams syndrome (ORPHA:904, occasional)
- ALMS1 (ALMS1 centrosome and basal body associated protein): Alström syndrome (ORPHA:64, occasional)
- WT1 (WT1 transcription factor): 46,XY complete gonadal dysgenesis (ORPHA:242, very frequent)
- CHEK1 (checkpoint kinase 1): Female infertility due to oocyte meiotic arrest (ORPHA:488191)
- STX1A (syntaxin 1A): Williams syndrome (ORPHA:904, occasional)
- ZFP36L2 (ZFP36 like 2 zinc finger CCCH-type): Female infertility due to oocyte meiotic arrest (ORPHA:488191)
- AGPAT2 (1-acylglycerol-3-phosphate O-acyltransferase 2): congenital generalized lipodystrophy type 1 (OMIM:608594)
- LMNB2 (lamin B2): lipodystrophy, partial, acquired, susceptibility to (OMIM:608709)
- SLC37A4 (solute carrier family 37 member 4): Glycogen storage disease due to glucose-6-phosphatase deficiency type Ib (ORPHA:79259, frequent)
- FOXL2 (forkhead box L2): Blepharophimosis-ptosis-epicanthus inversus syndrome plus (ORPHA:572333, occasional)
- SDCCAG8 (SHH signaling and ciliogenesis regulator SDCCAG8): Bardet-Biedl syndrome (ORPHA:110, occasional)
- IFT27 (intraflagellar transport 27): Bardet-Biedl syndrome (ORPHA:110, occasional)
- PTEN (phosphatase and tensin homolog): Proteus-like syndrome (ORPHA:2969, occasional)
- MMP2 (matrix metallopeptidase 2): Multicentric osteolysis-nodulosis-arthropathy spectrum (ORPHA:371428, occasional)
- DHH (desert hedgehog signaling molecule): 46,XY complete gonadal dysgenesis (ORPHA:242, very frequent)
- TBL2 (transducin beta like 2): Williams syndrome (ORPHA:904, occasional)
- NLRP5 (NLR family pyrin domain containing 5): Female infertility due to oocyte meiotic arrest (ORPHA:488191)
- ATM (ATM serine/threonine kinase): Ataxia-telangiectasia (ORPHA:100, very frequent)
- PANX1 (pannexin 1): Female infertility due to oocyte meiotic arrest (ORPHA:488191)
- GTF2IRD2 (GTF2I repeat domain containing 2): Williams syndrome (ORPHA:904, occasional)
- PPP2R3C (protein phosphatase 2 regulatory subunit B''gamma): XY type gonadal dysgenesis-associated anomalies syndrome (ORPHA:1770, very frequent)
- MAP3K1 (mitogen-activated protein kinase kinase kinase 1): 46,XY complete gonadal dysgenesis (ORPHA:242, very frequent)
- BBS4 (Bardet-Biedl syndrome 4): Bardet-Biedl syndrome (ORPHA:110, occasional)
- ESR1 (estrogen receptor 1): estrogen resistance syndrome (OMIM:615363, 1/1)
- KPNA7 (karyopherin subunit alpha 7): Female infertility due to oocyte meiotic arrest (ORPHA:488191)
- VPS37D (VPS37D subunit of ESCRT-I): Williams syndrome (ORPHA:904, occasional)
- SRY (sex determining region Y): 46,XX testicular difference of sex development (ORPHA:393, very frequent); 46,XX ovotesticular difference of sex development (ORPHA:2138, very frequent); 46,XY complete gonadal dysgenesis (ORPHA:242, very frequent)
- CYP11B1 (cytochrome P450 family 11 subfamily B member 1): Congenital adrenal hyperplasia due to 11-beta-hydroxylase deficiency (ORPHA:90795, occasional)
- ANTXR2 (ANTXR cell adhesion molecule 2): Infantile systemic hyalinosis (ORPHA:2176, very frequent)
- BBS2 (Bardet-Biedl syndrome 2): Bardet-Biedl syndrome (ORPHA:110, occasional)
- MKS1 (MKS transition zone complex subunit 1): Bardet-Biedl syndrome (ORPHA:110, occasional)
- ELN (elastin): Williams syndrome (ORPHA:904, occasional)
- FKBP6 (FKBP prolyl isomerase family member 6 (inactive)): Williams syndrome (ORPHA:904, occasional)
- PATL2 (PAT1 homolog 2): Female infertility due to oocyte meiotic arrest (ORPHA:488191)
- CEP290 (centrosomal protein 290): Bardet-Biedl syndrome (ORPHA:110, occasional)

Further genes annotated to more specific terms (4):
- STK11 (serine/threonine kinase 11)
- CYP19A1 (cytochrome P450 family 19 subfamily A member 1)
- AKT1 (AKT serine/threonine kinase 1)
- FSHR (follicle stimulating hormone receptor)

Phenotype: Polycystic ovaries
Identifier: HP:0000147
Synonyms: Polycystic ovary; Sclerocystic ovaries
Parent terms: is a Ovarian cyst
Child terms with annotated genes: Enlarged polycystic ovaries (9)
